Transcription factor: Zfp941 (zinc finger protein 941)
Species: Mus musculus
Database: DoRothEA, low-confidence levels D and E
Confidence scale: A (highest, curated) to E (lowest, predicted from motifs or co-expression)

Confidence E, positive mode of regulation (645):
1700102P08Rik, 1700123O20Rik, 1810009A15Rik, 2310057M21Rik, 2410004B18Rik, 3110001I22Rik, 9130401M01Rik, 9530068E07Rik, A130010J15Rik, Abcf3, Abhd11, Abhd13, Abhd3, Acsf3, Acsl5, Actl6a, Actr5, Acy1, Adat2, Adat3, Ado, Adpgk, Agpat5, Ak2, Alg2,
Alg5, Alg6, Alg8, Ammecr1, Anapc7, Angel2, Ankhd1, Ankrd49, Ap1g2, Ap4b1, Apex2, Aptx, Arel1, Arhgef16, Armc6, Arpc3, Arpc4, Arxes1, Arxes2, Asb6, Ascc2, Atat1, Atf7ip2, Atg16l1, Atg4a,
Atg4a-ps, Atr, Aup1, Bak1, Bax, BC005537, BC025920, Bccip, Bcs1l, Bend3, Bloc1s2, Bms1, Bnip1, Bora, Brix1, Brms1, Bub3, C330018D20Rik, Caap1, Capn15, Capza1, Capza1b, Carnmt1, Casp2, Ccdc137,
Ccdc157, Ccnj, Ccnt2, Cep43, Cep83, Cep85, Cept1, Cfap73, Chac2, Chd1l, Chfr, Chrna10, Chtop, Ciao1, Ciao2a, Clcn5, Clk2, Cln3, Cln6, Clns1a, Cmc1, Cmtr2, Cndp2, Cnep1r1, Cnot11,
Cnot9, Cnpy2, Cntd1, Coasy, Cog2, Cog3, Coq4, Crygs, Csk, Cstf2, Cstf3, Cuzd1, Cyb561, Cyb561d2, Cyp2r1, Cyrib, Dazap1, Dbf4, Dcaf13, Dcaf4, Ddx31, Ddx39a, Ddx41, Ddx5, Ddx52,
Ddx55, Ddx56, Dennd2d, Derl2, Dhodh, Dhx33, Dhx34, Dnaaf2, Dnajc16, Dnajc2, Dnajc25, Dot1l, Dph2, Dpm2, Dtx4, Dus1l, Dus3l, Dusp12, E2f4, E2f6, Echdc1, Edrf1, Eef1e1, Eif1ad, Eif2b1,
Eif2b5, Eif4e2, Elmo3, Elmod2, Emg1, Enc1, Entr1, Eral1, Eri1, Ewsr1, Exoc1, Exog, Exosc2, Exosc8, Exosc9, Ezh2, Fam20a, Fam216a, Fam98a, Fancf, Fastkd1, Fastkd2, Fastkd3, Fbxl6, Fbxo22,
Fdxacb1, Ferry3, Fkbp11, Fkbp3, Flad1, Frat2, Fsaf1, Fuca2, Fus, Gak, Gar1, Gatc, Gca, Gcfc2, Gdpgp1, Gemin7, Gen1, Ggct, Glmn, Glrx3, Glyctk, Gmfb, Gorab, Gpatch2, Gphr,
Gpr180, Gps2, Grpel2, Gstk1, Gtf2h3, Gtf3c3, Gtf3c6, Gtpbp10, Guf1, Hacd3, Hars1, Hdac8, Heatr3, Hgh1, Hmbs, Hnrnpa2b1, Hnrnpa3, Hnrnpdl, Hook2, Hspbap1, Ift80, Il17ra, Inip, Ints13, Ints14,
Iqcb1, Iqcg, Irak4, Isca2, Itpa, Jkamp, Jkampl, Jtb, Kcnab3, Kctd5, Kin, Kptn, Kri1, Krtcap2, Lbhd1, Limk2, Lin7c, Lins1, Llph, Lrrc45, Lsg1, Lsm5, Lsm8, LTO1, Ltv1,
Ly75, Lyg1, Lypla1, Lypla2, Lyrm2, Maea, Magohb, Mak16, Map3k9, Mapkapk5, Maskbp3, Mdm2, Mdm4, Me2, Med31, Mef2d, Men1, Mesd, Mettl1, Mettl2, Mia2, Micu2, Mios, Mis12, Mix23,
Mmaa, Mogs, Mpdu1, Mphosph10, Mphosph6, Mreg, Mrpl12, Mrpl19, Mrpl27, Mrpl32, Mrpl35, Mrpl42, Mrpl50, Mrpl53, Mrrf, Mrs2, Msto1, Mterf1a, Mterf1b, Mterf3, Mtg1, Mtmr9, Mtpap, Mtres1, Mybbp1a,
Mycbp, Myo19, Naa40, Nadsyn1, Nanp, Nans, Napg, Nat1, Nat10, Nat2, Nat3, Ncbp1, Ncbp2, Ncbp3, Ncln, Ndc1, Ndufa9, Nek8, Nfatc2ip, Nfe2l3, Ngly1, Nifk, Nip7, Nkrf, Nme6,
Nmi, Noc3l, Nol11, Nol8, Nol9, Nop56, Nop58, Nras, Nsun2, Nt5c3, Nudt15, Nudt19, Nudt22, Nudt5, Nup35, Nup42, Nup50, Nup50l, Nup54, Nus1, Nvl, Odr4, Orc6, Otud6b, Pabpc1l,
Pak1ip1, Pam16, Parp12, Pask, Pcgf1, Pdcd11, Pdcd2, Pdcd6, Pdss1, Pex26, Pfas, Pggt1b, Pgm3, Phf11a, Phf11b, Phf11c, Phf11d, Phf13, Phkg2, Phtf1, Phykpl, Pigf, Pigo, Pigw, Pink1,
Pisd, Pmm2, Pms1, Pnpt1, Poglut1, Pole2, Polr1b, Polr1c, Polr2d, Polr2h, Polr3f, Pop1, Pop4, Pop5, Ppat, Pphln1, Ppil1, Ppil2, Ppip5k1, Ppp1r37, Ppp2r1b, Preb, Prkn, Prmt6, Prorp,
Proser1, Prr3, Prr5, Psma2, Psma3, Psme2, Psme2b, Psme3ip1, Psmg3, Ptcd1, Ptcd3, Ptpn18, Ptpn2, Ptprf, Ptrh2, Pts, Pum3, Pus1, Pus7l, Pwwp2a, Pyroxd1, Qrsl1, Qsox2, Qtrt2, Rab15,
Rab4b, Rabep2, Rabggtb, Ralgapa2, Rapgef6, Rars1, Rbak, Rbm26, Rbm34, Rbm39, Rbm45, Rcc2, Rer1, Rfc4, Rhpn1, Rin1, Rint1, Riok1, Riox2, Rmdn3, Rnft1, Rpf2, Rpia, Rpl7l1, Rpp21,
Rpp40, Rrp1b, Rtkn, Rxylt1, Saal1, Sars2, Scnm1, Sco1, Selenoi, Setd4, Sft2d1, Sfxn2, Shld2, Shq1, Sigirr, Sike1, Sirt6, Sirt7, Slc25a13, Slc25a15, Slc25a16, Slc25a17, Slc25a22, Slc25a39, Slc30a5,
Slc30a6, Slc30a7, Slc33a1, Slc35b1, Slc35b3, Slc35b4, Slc36a1, Slc38a9, Slc39a9, Slc5a6, Slc66a1, Slc8b1, Smarcad1, Smarcd1, Smim15, Smn1, Smpd2, Smug1, Snrnp40, Snrpb2, Snrpd1, Snx5, Spata33, Spcs2, Spg11,
Srp19, Srprb, Srrt, Srsf2, Srsf6, Srsf7, Ss18l2, Stac3, Stard7, Sult5a1, Supt7l, Suv39h2, Taco1, Taf1b, Taf1d, Tarbp2, Tbce, Tbrg4, Tcerg1, Tdg, Tefm, Ten1, Tex10, Tfb2m, Tgds,
Thada, Thap12, Them4, Tial1, Timcc, Timeless, Timm21, Timm8a1, Tlcd1, Tmco6, Tmed6, Tmem126b, Tmem138, Tmem167, Tmem168, Tmem170, Tmem179b, Tmem208, Tmem216, Tmem267, Tmem33, Tmem39a, Tmem87b, Tmem9b, Tmtc4,
Tmx2, Tmx3, Toe1, Tor1aip2, Tor2a, Tprkb, Tra2a, Trappc13, Trappc14, Triap1, Trib2, Trim11, Trim25, Trit1, Trmt1, Trmt13, Trmt5, Trmt6, Trnt1, Trpm6, Trub2, Tsen2, Tsen54, Tsfm, Tspan17,
Ttc13, Ttc19, Ttc5, Ttll4, Txndc12, Txndc9, Tyw5, Ube2g2, Ubxn8, Ucp3, Ufm1, Umps, Uqcc2, Utp11, Utp14a, Utp14b, Utp15, Utp6, Vcpkmt, Vma12, Vma21, Vps16, Vps33b, Wdr12, Wdr3,
Wdr36, Wdr5, Wdr55, Wdr75, Wdr77, Wdr89, Wrap53, Wrap73, Xpnpep1, Xylb, Yars2, Ydjc, Zbed4, Zbtb8os, Zc3h8, Zcchc8, Zcchc9, Zdhhc16, Zdhhc6, Zfp105, Zfp202, Zfp239, Zfp276, Zfp354a, Zfp422,
Zfp473, Zfp558, Zfp560, Zfp644, Zfp65, Zfp69, Zfp78, Zfp961, Zfy1, Zfy2, Zfyve27, Zfyve28, Zgpat, Zkscan6, Zkscan7, Zmym6, Zmynd19, Zng1, Zswim7, Zxdc
